RNU1-4 (Homo sapiens): relations recorded in curated interaction databases

RNU1-4 interacts with PRPF40A (BioGRID) [PMID 15456888]; TCERG1 (BioGRID) [PMID 15456888]; TRIM25 (BioGRID) [PMID 29117863].